# regulation of centriole replication

Organism: Xenopus tropicalis
Source: Gene Ontology annotations
Aspect: biological process
Evidence codes: IBA biological aspect of ancestor; ISS sequence or structural similarity

Any process that modulates the frequency, rate or extent of the formation of a daughter centriole of an existing centriole.

Genes annotated directly (1):
- cep76 (centrosomal protein 76kDa): acts upstream of or within, ISS | involved in, IBA

Genes annotated directly: involved in, IBA (4):
c7h10orf90 alms1 spice1 cep295

Further genes annotated to more specific terms (5):
- cdk5rap2 (CDK5 regulatory subunit associated protein 2)
- ppp1r35 (protein phosphatase 1 regulatory subunit 35)
- cep120 (centrosomal protein 120kDa)
- plk4 (polo like kinase 4)
- saxo6 (stabilizer of axonemal microtubules 6)

Identifier: GO:0046599
Parent terms: is a regulation of centrosome duplication; is a regulation of organelle assembly
Regulates: regulates centriole replication
Child terms with annotated genes: negative regulation of centriole replication (2); positive regulation of centriole replication (3)
